sialic acid transport
Escherichia coli K-12, Gene Ontology annotations

The directed movement of sialic acid into, out of or within a cell, or between cells, by means of some agent such as a transporter or pore.

Identifier: GO:0015739
Parent terms: is a carboxylic acid transport
Aspect: biological process
Evidence codes: EXP inferred from experiment; IBA biological aspect of ancestor; IDA direct assay; IEA electronic annotation

Genes annotated directly (2):
- nanC (N-acetylneuraminate outer membrane channel): acts upstream of or within, EXP PMID:15743943
- nanT (N-acetylneuraminate:H(+) symporter): acts upstream of or within, IDA PMID:22167185; IDA PMID:7592358 | involved in, IEA; IBA
